Organism: Homo sapiens
Source: ChEA3 tissue library, cervix
Content: genes co-expressed with the factor in samples of this tissue

Co-expressed genes (300):
CLUHP4, ZNF705CP, AC009477.7, TMEM183AP1, IGHV2OR16-5, RP5-1033K19.2, TRIM48, RP11-191H23.1, RP5-961K14.1, OR8Q1P, AC092013.1, NF1P10, NCOR1P3, MAGEA10, RP11-536C10.17, MKNK2P1, RP11-510P12.1, RARRES2P6, RP11-432M8.12, OR8A1, AF146191.6, DEFB134, RP11-432M8.17, DUX4L19, AC079987.2,
FTLP13, HMGB3P18, CYP1D1P, GNAQP1, ERBB4, TGIF2LX, MLLT10P2, CH17-13I23.1, RP11-129H15.1, RP11-47A17.2, AC133551.1, CAMKV, SOCS5P5, LIN28B, TP53TG3F, KAAG1, OTOL1, TRIM49B, ELOCP18, TMEM179, DASS-161H22.6, BEND4, NALF2, ZNF280A, NF1P7,
RNASEH1P1, CLUHP5, NR5A2, TRIM49D1, DCDC2, CBLN1, ENTREP2, GRID2, HSPA1B, NMS, NF1P8, RP11-763B22.7, TBC1D3P1, TOX, MAGEA4, SEMA3D, CA8, RP11-404K5.1, AC243734.1, HMX1, MED15P8, SOX2, RAB39B, RP11-261B23.1, RP11-165D20.1,
RP11-364B14.3, RGS4, KLHDC8A, USP44, RP11-15H7.2, KISS1R, CCT7P2, GPC4, FAM90A7, ERHP2, NLRP4, NKAIN1P1, RP11-536C10.20, RP11-655G22.2, GATA4, KIF1A, MMRN1, SOX8, TP53TG3C, GS1-600G8.4, PDZD4, TP53TG3GP, MRPS36P5, GABRD, DSCR4,
PALM3, TMEM88, SLC8A2, CES5AP1, PRAMEF7, SYT3, DRD5P2, LRRC53, OR2H5P, KIF5A, RP11-81H14.4, HOXD1, NKX2-5, OLIG2, C2orf69P1, CDRT15P10, CTB-14A14.2, ZNF705D, PAX2, RP11-704M14.2, LDHBP3, ATXN3L, CARD18, ACTG1P22, NDUFB11P1,
GLDC, SUMO1P1, KIF5C, PPP1R1A, SPMIP2, XXBAC-BPG32J3.22, NPPC, TIMCCP1, CUX2, ANKRD1, TINAG, CTD-2319I12.9, MEIOB, CCDC63, RP11-436H11.1, DNAJB1, ABCB10P3, ZSCAN1, CACNA2D2, RP4-614C10.3, HBQ1, SNCB, NEBL, HCRTR2, TUBB4A,
GAP43, GPC3, GTSF1, KCNH2, PARP1P2, SRXN1, LRRC3B, TP53TG3B, HHIP, CYP26A1, LY6G6F, PRR36, SLC32A1, TUBB2B, ZNF705G, ARL4A, SPRY1, CADM2, TATDN2P3, SP3P, PPM1E, AC010492.4, NF1P5, RP13-644M16.1, SSU72L3,
UQCRFS1P3, RP11-1134I14.4, MAGEC1, UBC, FGFR3P5, HTR6, CACNG7, RPE65, AC104073.1, MAB21L2, CTB-127M13.1, CCDC106, RP11-178C3.8, RP11-372E1.7, RP11-746M1.2, PRRT4, SCG2, DPP3P2, SYN1, PIANP, ASB12, RP11-662I13.1, MYOZ2, SCAMP5, KCNQ2,
HMOX1, CDH18, DLGAP3, REEP2, CYP4F27P, FAM90A27P, DRD5, RP11-803A13.1, CLIC4P3, ISYNA1, CTNNA3, DLGAP1, TRIM49D2, OR4M1, RNASEH1P2, FUZ, CHRNA4, NLRP2, SKIDA1, OTX2, PTGER4P2, MAGEA5P, MAPKAPK5P1, USP17L11, IGLON5,
ADGRG6, TRIML1, HSPA1A, EFNB3, SNX3P1X, CT476828.21, CT476828.5, GNAT3, PANX3, CH507-236L23.2, CH507-338C24.2, GJA3, DPYSL5, C2orf72, PM20D1, SOX14, NKAIN1, MAGEA2, SEMA3E, MMD2, PNMA8A, DNAJA1P5, FBLL1, RP11-257I8.1, RP1-186E20.1,
CCDC140, PDE4DIPP1, NAT14, CFAP77, PCSK1N, CNN2, CT476828.20, DDX43P3, RP11-813B8.2, LY6H, CASP1P1, CYLC1, RP11-277E18.2, RP11-536C10.9, PHF21B, RAPGEF2, KB-1582A10.2, KRTAP5-6, CST9LP2, KRTAP19-3, PRAMEF12, ABCB10P4, TDRD15, CCDC92B, GTF2IP3,
PRAMEF34P, RP1-321E8.5, RP1-63P18.2, CTB-25J19.1, AC006160.8, CTD-2057J6.1, MTND2P22, RP11-554D14.2, UGT2B27P, HMGN3P1, SCGB3A2, PAX3, VAX1, CTSL3P, RP11-397G17.1, CNGA4, SOSTDC1, KRTAP13-2, RP11-107E21.1, RP11-377K22.2, OR6C5P, SQSTM1P1, AC062022.1, RP11-46P12.1, RP11-652G5.1

Transcription factor: MYOD1 (myogenic differentiation 1)
